# X-linked lissencephaly 1

Organism: Caenorhabditis elegans
Source: Alliance of Genome Resources disease annotations
Evidence codes: IEA electronic annotation

A lissencephaly characterized by classic lissencephaly and intellectual disability in males that has material basis in mutation in DCX on chromosome Xq23.

Associated genes (1):
- zyg-8 (Serine/threonine-protein kinase zyg-8): implicated via orthology, IEA based on DCX (Hsa)

Identifier: DOID:0112239
Synonyms: DCX-RELATED DISORDER; lissencephalies type 1; lissencephaly 1; lissencephaly type 1; lissencephaly type 1 due to doublecortin gene mutation; LISX1
Parent terms: is a lissencephaly; is a X-linked monogenic disease
